Rheum palmatum: curated Gene Ontology annotations
Source: UniProt-GOA
Evidence codes: IDA direct assay

protein homodimerization activity (molecular function, GO:0042803)
- BAS (Polyketide synthase BAS): enables, IDA PMID:11389739
